GO term: aminoacyl-tRNA ligase activity
Species: Xenopus tropicalis
Database: Gene Ontology annotations
Description: Catalysis of the formation of aminoacyl-tRNA from ATP, amino acid, and tRNA with the release of diphosphate and AMP.
Identifier: GO:0004812
Synonyms: aminoacyl-tRNA synthetase activity
Parent terms: is a ligase activity, forming carbon-oxygen bonds; is a catalytic activity, acting on a tRNA
Child terms with annotated genes: alanine-tRNA ligase activity (3); arginine-tRNA ligase activity (3); aspartate-tRNA ligase activity (2); asparagine-tRNA ligase activity (2); cysteine-tRNA ligase activity (3); glutamate-tRNA ligase activity (2); glutamine-tRNA ligase activity (1); glycine-tRNA ligase activity (1); histidine-tRNA ligase activity (2); isoleucine-tRNA ligase activity (2); leucine-tRNA ligase activity (2); lysine-tRNA ligase activity (1); methionine-tRNA ligase activity (2); phenylalanine-tRNA ligase activity (5); proline-tRNA ligase activity (2); serine-tRNA ligase activity (2); threonine-tRNA ligase activity (3); tryptophan-tRNA ligase activity (2); tyrosine-tRNA ligase activity (2); valine-tRNA ligase activity (2); glutamate-tRNA(Gln) ligase activity (1)
Aspect: molecular function
Evidence codes: IEA electronic annotation

Genes annotated directly: enables, IEA (38):
- vars2 (valyl-tRNA synthetase 2, mitochondrial)
- dars2 (aspartyl-tRNA synthetase 2, mitochondrial)
- farsa (phenylalanyl-tRNA synthetase subunit alpha)
- lars2 (leucyl-tRNA synthetase 2)
- mars2 (methionyl-tRNA synthetase 2, mitochondrial)
- gars1 (glycyl-tRNA synthetase 1)
- rars2 (arginyl-tRNA synthetase 2, mitochondrial)
- tars3 (threonyl-tRNA synthetase 3)
- yars2 (tyrosyl-tRNA synthetase 2)
- aarsd1 (alanyl-tRNA synthetase domain containing 1)
- tars1 (threonyl-tRNA synthetase 1)
- mars1 (methionyl-tRNA synthetase 1)
- sars2 (seryl-tRNA synthetase 2, mitochondrial)
- nars2 (asparaginyl-tRNA synthetase 2, mitochondrial)
- dars1 (aspartyl-tRNA synthetase 1)
- sars1 (seryl-tRNA synthetase 1)
- aars2 (alanyl-tRNA synthetase 2, mitochondrial)
- wars1 (tryptophanyl-tRNA synthetase 1)
- yars1 (tyrosyl-tRNA synthetase 1)
- tars2 (threonyl-tRNA synthetase 2, mitochondrial)
- wars2 (tryptophanyl tRNA synthetase 2, mitochondrial)
- rars1 (arginyl-tRNA synthetase 1)
- nars1 (asparaginyl-tRNA synthetase 1)
- hars2 (histidyl-tRNA synthetase 2)
- aars1 (alanyl-tRNA synthetase 1)
- fars2 (phenylalanyl-tRNA synthetase 2, mitochondrial)
- lars1 (leucyl-tRNA synthetase 1)
- kars1 (lysyl-tRNA synthetase 1)
- dalrd3 (DALR anticodon binding domain containing 3)
- cars2 (cysteinyl-tRNA synthetase 2, mitochondrial)
- pars2 (prolyl-tRNA synthetase 2, mitochondria)
- vars1 (valyl-tRNA synthetase 1)
- eprs1 (glutamyl-prolyl-tRNA synthetase 1)
- cars1 (cysteinyl-tRNA synthetase 1)
- iars2 (isoleucyl-tRNA synthetase 2, mitochondrial)
- qars1 (glutaminyl-tRNA synthetase 1)
- iars1 (isoleucyl-tRNA synthetase 1)
- ears2 (glutamyl-tRNA synthetase 2, mitochondrial)

Further genes annotated to more specific terms (5):
alb, farsb, fdxacb1, hars1, lrrc47
